# ruffle membrane

Organism: Xenopus laevis
Source: Gene Ontology annotations
Aspect: cellular component
Evidence codes: IEA electronic annotation; ISS sequence or structural similarity

The portion of the plasma membrane surrounding a ruffle.

Genes annotated directly (2):
- akt2.L (v-akt murine thymoma viral oncogene homolog 2 L homeolog): located in, ISS
- akt2.S (v-akt murine thymoma viral oncogene homolog 2 S homeolog): located in, ISS

Genes annotated directly: located in, IEA (22):
appl2.L, them4.L, aif1l.L, itgb1.S, mtmr9.L, myo1c.L, erbb2.L, eps8.L, myo6.S, pacsin1.S, pacsin2.S, tesc.S, psd.S, mtmr9.S, eps8.S, sh3bgrl3.S, sh3bgrl3.L, erbb2.S, itgb1.L, tesc.L, arhgap45.L, myo6.L

Identifier: GO:0032587
Parent terms: is a cell projection membrane; is a leading edge membrane; part of ruffle
